# interleukin-15-mediated signaling pathway (GO:0035723)

Organism: Homo sapiens
Source: miEAA, GO Annotations indirect mature

microRNAs (218):
hsa-miR-4695-5p hsa-miR-335-5p hsa-miR-548ae-3p hsa-miR-4300 hsa-miR-192-5p hsa-miR-4804-3p hsa-miR-124-5p hsa-miR-4722-3p hsa-miR-1288-5p hsa-miR-4502 hsa-miR-365b-5p hsa-miR-6780a-3p hsa-miR-636 hsa-miR-4720-3p hsa-miR-30b-5p hsa-miR-920 hsa-miR-6875-5p hsa-let-7c-5p hsa-miR-6894-3p hsa-miR-6133 hsa-miR-3916 hsa-miR-450b-3p hsa-miR-337-3p hsa-miR-1178-3p hsa-miR-520c-3p
hsa-miR-4732-5p hsa-miR-6129 hsa-miR-20b-5p hsa-miR-5581-3p hsa-miR-6760-5p hsa-miR-7110-5p hsa-miR-106b-5p hsa-miR-4768-5p hsa-miR-4316 hsa-miR-4457 hsa-miR-30e-5p hsa-miR-6742-3p hsa-miR-922 hsa-miR-6726-5p hsa-miR-29b-1-5p hsa-miR-6127 hsa-miR-6832-5p hsa-miR-548am-3p hsa-miR-3200-5p hsa-miR-6881-3p hsa-miR-371b-3p hsa-miR-6784-5p hsa-miR-6884-5p hsa-miR-544a hsa-miR-375-3p
hsa-miR-548x-3p hsa-miR-6878-5p hsa-miR-8080 hsa-miR-1234-3p hsa-miR-6727-3p hsa-miR-4786-3p hsa-miR-148a-3p hsa-miR-1197 hsa-miR-20a-5p hsa-miR-373-3p hsa-miR-518a-5p hsa-miR-5681a hsa-miR-138-2-3p hsa-miR-4270 hsa-miR-593-3p hsa-miR-5197-5p hsa-miR-23b-3p hsa-miR-30a-5p hsa-miR-8485 hsa-miR-6789-3p hsa-miR-7111-3p hsa-miR-877-5p hsa-miR-6762-3p hsa-miR-141-3p hsa-miR-5688
hsa-miR-6861-5p hsa-miR-548bb-3p hsa-miR-874-3p hsa-miR-191-5p hsa-miR-6732-5p hsa-miR-6871-3p hsa-miR-7113-5p hsa-miR-501-3p hsa-miR-128-3p hsa-miR-130b-5p hsa-miR-21-5p hsa-miR-1294 hsa-miR-4793-3p hsa-miR-181a-5p hsa-miR-548d-3p hsa-miR-6873-3p hsa-miR-6895-3p hsa-miR-130b-3p hsa-miR-323a-3p hsa-miR-106a-5p hsa-miR-4731-5p hsa-miR-125b-5p hsa-miR-665 hsa-miR-6872-3p hsa-miR-511-3p
hsa-miR-6842-5p hsa-miR-6859-5p hsa-miR-495-3p hsa-miR-4455 hsa-miR-6840-3p hsa-miR-5589-3p hsa-miR-3120-5p hsa-miR-8052 hsa-miR-7158-5p hsa-miR-548ac hsa-miR-215-5p hsa-miR-4639-3p hsa-miR-223-5p hsa-miR-548h-3p hsa-miR-93-5p hsa-miR-548n hsa-miR-7151-3p hsa-miR-4441 hsa-miR-3674 hsa-miR-6130 hsa-miR-410-5p hsa-miR-3126-5p hsa-miR-30c-5p hsa-miR-502-3p hsa-miR-4510
hsa-miR-5787 hsa-miR-6867-5p hsa-miR-7843-3p hsa-miR-519a-3p hsa-miR-7-1-3p hsa-miR-296-3p hsa-miR-6817-3p hsa-miR-7-2-3p hsa-let-7e-5p hsa-miR-198 hsa-miR-4753-3p hsa-miR-877-3p hsa-miR-29b-3p hsa-miR-6791-5p hsa-miR-548ah-3p hsa-miR-4713-3p hsa-miR-21-3p hsa-miR-4684-5p hsa-miR-6807-5p hsa-miR-92a-3p hsa-miR-124-3p hsa-miR-7114-3p hsa-miR-4685-5p hsa-miR-1180-5p hsa-miR-603
hsa-miR-519d-3p hsa-miR-4763-5p hsa-miR-1181 hsa-miR-4325 hsa-miR-340-5p hsa-let-7a-5p hsa-miR-15b-5p hsa-miR-221-3p hsa-miR-3620-3p hsa-miR-638 hsa-miR-548aj-3p hsa-miR-5591-5p hsa-miR-548z hsa-miR-6754-5p hsa-miR-4470 hsa-miR-6845-3p hsa-miR-618 hsa-miR-423-5p hsa-miR-23a-3p hsa-miR-7703 hsa-miR-6837-5p hsa-miR-30d-5p hsa-miR-504-5p hsa-miR-6834-5p hsa-miR-3199
hsa-miR-4768-3p hsa-miR-7110-3p hsa-miR-527 hsa-miR-4731-3p hsa-miR-5585-5p hsa-miR-4505 hsa-miR-5189-3p hsa-miR-4423-3p hsa-miR-555 hsa-miR-4292 hsa-miR-4778-3p hsa-miR-17-5p hsa-miR-107 hsa-miR-297 hsa-miR-548aq-3p hsa-miR-223-3p hsa-miR-4801 hsa-miR-500b-3p hsa-miR-548ao-5p hsa-miR-125a-5p hsa-miR-6888-3p hsa-miR-200a-3p hsa-miR-6752-5p hsa-miR-155-5p hsa-miR-365a-5p
hsa-miR-6752-3p hsa-miR-6818-3p hsa-miR-218-5p hsa-miR-6833-3p hsa-miR-9-5p hsa-miR-222-3p hsa-miR-4438 hsa-miR-6875-3p hsa-miR-548j-3p hsa-miR-6747-5p hsa-miR-567 hsa-miR-3192-3p hsa-miR-3125 hsa-miR-769-3p hsa-miR-6809-3p hsa-miR-485-5p hsa-miR-548ax hsa-miR-4516
